Kinase: ACVR2A (activin A receptor type 2A)
Species: Homo sapiens
Database: KEA3, HIPPIE library
Content: binding partners from HIPPIE

Interacting proteins (45):
BMPR1A, TNFRSF10A, BMP6, MAGI2, SMURF2, BMP2, BMP7, SYNJ2BP, NODAL, SMAD7, BMPR2, TLR2, CRIPTO, DAAM2, ACVRL1, ENG, PEG10, GDF2, ERBIN, MRAP2, HEPACAM2, INHA, LRRIQ1, RGMB, GDF9,
TGFBR3, TGFBR2, ACVR1, PCDHAC1, ACVR2A, PRSS50, ACVR2B, INHBB, DAXX, BMP4, ACVR1B, HAVCR2, INHBA, BMP10, GDF5, RNF11, INHBC, PTGER3, DYNLT4, IGSF1
